nuclear type mitochondrial complex I deficiency 1
Homo sapiens, Rat Genome Database disease ontology annotations

A nuclear type mitochondrial complex I deficiency that has material basis in homozygous or compound heterozygous mutation in the NDUFS4 gene on chromosome 5q11.2.

Identifier: DOID:0112074
Synonyms: MC1DN1
Parent terms: is a autosomal recessive disease; is a nuclear type mitochondrial complex I deficiency
Evidence codes: IAGP association of genotype and phenotype

Genes annotated directly (22):
- FOXRED1 (FAD dependent oxidoreductase domain containing 1): IAGP from ClinVar; IAGP from ClinVar PMID:22200994; IAGP from ClinVar PMID:25741868; 1 more
- NDUFA10 (NADH:ubiquinone oxidoreductase subunit A10): IAGP from ClinVar; IAGP from ClinVar PMID:25741868; IAGP from ClinVar PMID:28492532
- NDUFA11 (NADH:ubiquinone oxidoreductase subunit A11): IAGP from ClinVar; IAGP from ClinVar PMID:25741868; IAGP from ClinVar PMID:28492532
- NDUFAF1 (NADH:ubiquinone oxidoreductase complex assembly factor 1): IAGP from ClinVar; IAGP from ClinVar PMID:25741868; IAGP from ClinVar PMID:28492532
- NDUFAF2 (NADH:ubiquinone oxidoreductase complex assembly factor 2): IAGP from ClinVar PMID:16200211; IAGP from ClinVar PMID:25741868; IAGP from ClinVar PMID:28492532
- NDUFAF3 (NADH:ubiquinone oxidoreductase complex assembly factor 3): IAGP from ClinVar; IAGP from ClinVar PMID:25741868; IAGP from ClinVar PMID:28492532
- NDUFAF4 (NADH:ubiquinone oxidoreductase complex assembly factor 4): IAGP from ClinVar; IAGP from ClinVar PMID:25741868; IAGP from ClinVar PMID:28492532
- NDUFAF5 (NADH:ubiquinone oxidoreductase complex assembly factor 5): IAGP from ClinVar PMID:25741868
- NDUFAF6 (NADH:ubiquinone oxidoreductase complex assembly factor 6): IAGP from ClinVar
- NDUFB11 (NADH:ubiquinone oxidoreductase subunit B11): IAGP from ClinVar PMID:25741868
- NDUFS1 (NADH:ubiquinone oxidoreductase core subunit S1): IAGP from ClinVar; IAGP from ClinVar PMID:11349233; IAGP from ClinVar PMID:25741868; 1 more
- NDUFS2 (NADH:ubiquinone oxidoreductase core subunit S2): IAGP from ClinVar; IAGP from ClinVar PMID:17576681; IAGP from ClinVar PMID:25741868; 1 more
- NDUFS3 (NADH:ubiquinone oxidoreductase core subunit S3): IAGP from ClinVar; IAGP from ClinVar PMID:17576681; IAGP from ClinVar PMID:28492532
- NDUFS4 (NADH:ubiquinone oxidoreductase subunit S4): IAGP from ClinVar; IAGP from OMIM; IAGP from ClinVar PMID:10944442; 5 more
- NDUFS6 (NADH:ubiquinone oxidoreductase subunit S6): IAGP from ClinVar; IAGP from ClinVar PMID:28492532
- NDUFS7 (NADH:ubiquinone oxidoreductase core subunit S7): IAGP from ClinVar; IAGP from ClinVar PMID:28492532
- NDUFS8 (NADH:ubiquinone oxidoreductase core subunit S8): IAGP from ClinVar; IAGP from ClinVar PMID:25741868; IAGP from ClinVar PMID:28492532
- NDUFV1 (NADH:ubiquinone oxidoreductase core subunit V1): IAGP from ClinVar; IAGP from ClinVar PMID:19073330; IAGP from ClinVar PMID:24642831; 2 more
- NDUFV2 (NADH:ubiquinone oxidoreductase core subunit V2): IAGP from ClinVar; IAGP from ClinVar PMID:25741868; IAGP from ClinVar PMID:28492532
- NUBPL (NUBP iron-sulfur cluster assembly factor, mitochondrial): IAGP from ClinVar; IAGP from ClinVar PMID:25741868; IAGP from ClinVar PMID:28492532
- SLC25A10 (solute carrier family 25 member 10): IAGP from ClinVar PMID:25741868
- TIMMDC1 (translocase of inner mitochondrial membrane domain containing 1): IAGP from ClinVar; IAGP from ClinVar PMID:25741868
